Organism: Homo sapiens
Source: ChEA3 tissue library, colon
Content: genes co-expressed with the factor in samples of this tissue

Co-expressed genes (300):
WDHD1 RFC1 TCFL5 BUB1 NEK2 AC004381.6 ILF2 VRK1 DLGAP5 EXTL2 FAF1 NUP133 HS2ST1 NUF2 RPUSD4 HBS1L CDK1 RP5-1022E24.6 CCNB1IP1 HEXIM2 CKAP5 ALKBH8 NAE1 MASTL CDC25C
DEPDC1B DHX40 MSL3B MNAT1 EIF2B3 CDCA2 FANCM CCDC138 PGM2 PFKM KIF11 CENPI MATCAP2 CKAP2 CENPF USP39 GTF3C3 TOP2A TFAM KIF14 XPO5 XRN2 DNAJC6 DDX10 HACD3
CBX8 ZFP1 TRIM37 DNAJA2 RAP1GDS1 CAMSAP1 PRC1 PRPF4 NCAPG2 BLM SAE1 NUSAP1 MND1 RAET1K FBXO45 EML5 CBX2 NUP205 CSE1L RACGAP1 KIF15 SLC39A6 YEATS4 UTP14A WDCP
KIF2C CDCA7L TBCE AUNIP DRG1 MSH2 XRCC5 ZNF286A RABEPK TEX10 CCT3 ANLN CEP85 CAMK2N2 PLK4 TXNRD3 KIF4A FANCB KDM1A DDX50 TRMT61B EXO1 FANCE HABP4 KYAT1
RADX AGBL5 VMA21 CLSPN NUP107 CENPE SNTA1 ALS2 PBK CBFB BRD7 DNA2 NUP93 FYTTD1 COPS8 ECT2 AURKA CFAP36 CHEK1 SUPV3L1 PHKA1 PFN2 ALKBH2 RBBP8 SMG8
IPO5 NCAPD3 COPS2 PPAT TTK NCAPG NUP155 CCDC43 STMN1 NKAPD1 NUCKS1 CENPA PTPMT1 SUPT16H CDC7 CCNB3 BIRC5 VPS37D ZNF165 C4orf46 DDX21 RP11-423H2.1 SGO2 GLMN SPAG5
GLO1 ASPM KIF18A PAK1IP1 ZNF146 DTD1 CDCA4 ZNF695 PLEKHA8 ZNF670 HDAC8 TEX19 KNL1 DBF4 DPH5 POLR1B DCLRE1A TARS1 AATF HAUS6 PDCD7 MRPS22 CDC6 MCM8 CCSAP
GTF2IRD1 PGBD1 RPL22L1 KNSTRN MCM10 SET NCAPH PAXIP1 SNRNP48 CHD4 DHX57 SENP2 FIRRM CCT6A VSNL1 USP1 CDK5 IMPDH2 KIF23 METAP2 USP37 DAP3 H2AC25 RAD17 PCGF6
NMD3 CKAP2L MSANTD4 MRPS23 ATP6V1E2 CLNS1A GTF2F2 CLTCL1 SMC3 UBE3C RRM1 POLR2B GMPS DTL NEIL3 EIF2S1 TMEM38B GINS1 RRP36 ZNF887P CDC45 CCT4 CTD-2124B8.2 ARID3C ZNF367
ABCB7 ELP1 AIF1L NUP160 RSL1D1 ZNF833P PTPRU RAD54B IARS1 RUVBL2 PIMREG RARS1 KIF20A EXOC5 CCT5 EPOP PTDSS1 TRIM59 PARP2 TOPBP1 MSX2 CDC27 GTPBP4 ABCF2 ARMC1
ULBP1 WDR43 TIPIN EME1 DDX31 CKS2 IPO7 ZNF74 NAP1L1 TNPO3 RCBTB1 SKP2 SSB MCM3 RNF20 RNGTT ANAPC1 ZKSCAN5 PUS7 RGS9BP CDK7 RPL12 DCTN4 LRRC20 SRRM3
DESI2 ASNSD1 RFC2 FAM161A AHCY ERCC6L TRAP1 MRPL30 TTF1 WDR54 MCM2 H2AC18 RNF8 CBX1 MIS18A BZW2 RFC3 CCT8 UBA6 NEDD1 PSMD14 HAUS1 DMKN TRIT1 MCM6

Transcription factor: SMYD3 (SET and MYND domain containing 3)
